TG(20:3(5Z,8Z,11Z)/18:1(11Z)/20:4(5Z,8Z,11Z,14Z))
Homo sapiens, Harmonizome dataset HMDB Metabolites of Enzymes

Link: http://www.hmdb.ca/metabolites/HMDB51038
Set type: metabolite
Association: protein-metabolite associations by manual literature curation
Measurement: association by literature curation

Genes (34):
MOGAT1, P4HB, PNPLA4, APOA5, PNLIPRP1, CEL, PNLIP, MOGAT3, MTTP, DGAT1, SLC27A1, APOE, PNPLA3, LIPG, APOC3, APOB, CPT1B, CD36, LIPE, APOA1, CPT2, PLB1, LPL, LIPA, MOGAT2,
CPT1A, LIPC, LIPF, MGLL, PNLIPRP2, CETP, APOA4, CES1, DGAT2
